Organism: Homo sapiens
Source: Signalink, ConsensusPathDB

Genes (44):
AKT1 APC2 AXIN1 AXIN2 CREB1 CSNK1A1L CSNK1D CSNK1G1 CTNNB1 DVL1 DVL2 DVL3 FRAT1 FRZB FZD1 FZD3 FZD4 FZD5 FZD7 FZD8 FZD9 GSK3B HNF1A JUN LEF1
LRP5 LRP6 NOTCH1 PRKACA RPS6KA1 RYK SMAD2 SMAD3 TCF3 TCF4 WNT1 WNT10B WNT16 WNT2 WNT3A WNT4 WNT5A WNT7A WNT8A

Pathway: WNT-Core
